GO term: rRNA 3'-end processing
Species: Candida albicans SC5314
Database: Gene Ontology annotations
Description: Any process involved in forming the mature 3' end of an rRNA molecule.
Identifier: GO:0031125
Synonyms: rRNA 3' end processing
Parent terms: is a rRNA processing; is a RNA 3'-end processing
Child terms with annotated genes: endonucleolytic cleavage to generate mature 3'-end of SSU-rRNA from (SSU-rRNA, 5.8S rRNA, LSU-rRNA) (1); exonucleolytic trimming to generate mature 3'-end of 5.8S rRNA from tricistronic rRNA transcript (SSU-rRNA, 5.8S rRNA, LSU-rRNA) (6)
Aspect: biological process
Evidence codes: IBA biological aspect of ancestor

Genes annotated directly (2):
- CAALFM_C107090CA (uncharacterized protein): involved in, IBA
- REX3 (RNA exonuclease): involved in, IBA

Further genes annotated to more specific terms (7):
- CAALFM_C101160CA (exosome non-catalytic core subunit)
- CAALFM_C106540CA (exosome non-catalytic core subunit)
- CAALFM_C209160WA (exosome non-catalytic core subunit)
- CAALFM_C403740WA (exosome non-catalytic core subunit)
- RPS21B (40S ribosomal protein eS21)
- RRP42 (exosome non-catalytic core subunit)
- RRP6 (exosome nuclease subunit)
